# sensory epithelium regeneration

Organism: Homo sapiens
Source: Gene Ontology annotations
Aspect: biological process
Evidence codes: IEA electronic annotation

The regrowth of a sensory epithelium following its loss or destruction.

Genes annotated directly (1):
- ASCL3 (achaete-scute family bHLH transcription factor 3): involved in, IEA

Identifier: GO:0070654
Parent terms: is a epithelium regeneration
